Gene set: PMC7456018-12885 2020 7318 MOESM1 ESM.docx-0-PAX8 PAX8
Species: Homo sapiens
Database: Enrichr library Rummagene transcription factors
Study: PMC7456018
Set type: gene sets mined from supplementary tables of open-access papers
Resource: https://rummagene.com/

Genes (48):
- CD274 (CD274 molecule)
- PBRM1 (polybromo 1)
- PDCD1LG2 (programmed cell death 1 ligand 2)
- PDGFB (platelet derived growth factor subunit B)
- PDGFRA (platelet derived growth factor receptor alpha)
- PDGFRB (platelet derived growth factor receptor beta)
- PDK1 (pyruvate dehydrogenase kinase 1)
- PHF6 (PHD finger protein 6)
- PHOX2B (paired like homeobox 2B)
- PIK3C2B (phosphatidylinositol-4-phosphate 3-kinase catalytic subunit type 2 beta)
- PIK3CA (phosphatidylinositol-4,5-bisphosphate 3-kinase catalytic subunit alpha)
- PIK3CB (phosphatidylinositol-4,5-bisphosphate 3-kinase catalytic subunit beta)
- PIK3CG (phosphatidylinositol-4,5-bisphosphate 3-kinase catalytic subunit gamma)
- PIK3R1 (phosphoinositide-3-kinase regulatory subunit 1)
- PIK3R2 (phosphoinositide-3-kinase regulatory subunit 2)
- PLAG1 (PLAG1 zinc finger)
- PLCB4 (phospholipase C beta 4)
- PLCG2 (phospholipase C gamma 2)
- PMS1 (PMS1 homolog 1, mismatch repair system component)
- PMS2 (PMS1 homolog 2, mismatch repair system component)
- POLD1 (DNA polymerase delta 1, catalytic subunit)
- POLE (DNA polymerase epsilon, catalytic subunit)
- POLQ (DNA polymerase theta)
- POT1 (protection of telomeres 1)
- POU3F2 (POU class 3 homeobox 2)
- PPM1D (protein phosphatase, Mg2+/Mn2+ dependent 1D)
- PPP2R1A (protein phosphatase 2 scaffold subunit Aalpha)
- PPP6C (protein phosphatase 6 catalytic subunit)
- PRDM1 (PR/SET domain 1)
- PREX2 (phosphatidylinositol-3,4,5-trisphosphate dependent Rac exchange factor 2)
- PRKACA (protein kinase cAMP-activated catalytic subunit alpha)
- PRKAG2 (protein kinase AMP-activated non-catalytic subunit gamma 2)
- PRKAR1A (protein kinase cAMP-dependent type I regulatory subunit alpha)
- PRKCA (protein kinase C alpha)
- PRKCH (protein kinase C eta)
- PRKCI (protein kinase C iota)
- PRKDC (protein kinase, DNA-activated, catalytic subunit)
- PRSS8 (serine protease 8)
- PTCH1 (patched 1)
- PTCH2 (patched 2)
- PTEN (phosphatase and tensin homolog)
- PTK2B (protein tyrosine kinase 2 beta)
- PTPN1 (protein tyrosine phosphatase non-receptor type 1)
- PTPN11 (protein tyrosine phosphatase non-receptor type 11)
- PTPRB (protein tyrosine phosphatase receptor type B)
- PTPRD (protein tyrosine phosphatase receptor type D)
- PTPRK (protein tyrosine phosphatase receptor type K)
- PTPRT (protein tyrosine phosphatase receptor type T)
